# guanyl-nucleotide exchange factor activity

Organism: Arabidopsis thaliana
Source: Gene Ontology annotations
Aspect: molecular function
Evidence codes: IBA biological aspect of ancestor; IDA direct assay; IEA electronic annotation; IMP mutant phenotype; ISS sequence or structural similarity

Stimulates the exchange of GDP to GTP on a signaling GTPase, changing its conformation to its active form. Guanine nucleotide exchange factors (GEFs) act by stimulating the release of guanosine diphosphate (GDP) to allow binding of guanosine triphosphate (GTP), which is more abundant in the cell under normal cellular physiological conditions.

Genes annotated directly (8):
- ROPGEF2 (RHO guanyl-nucleotide exchange factor 2): enables, IDA PMID:15980860; IEA; IBA
- ROPGEF1 (rho guanyl-nucleotide exchange factor 1): enables, IDA PMID:15980860; IMP PMID:28698357
- ROPGEF8 (RHO guanyl-nucleotide exchange factor 8): enables, IDA PMID:17218277; IEA; IBA
- UVR8 (Regulator of chromosome condensation (RCC1) family protein): enables, ISS PMID:12226503
- VPS9A (Vacuolar sorting protein 9 (VPS9) domain-containing protein): enables, IDA PMID:18055610; IEA; IBA
- PRAF1 (Regulator of chromosome condensation (RCC1) family with FYVE zinc finger domain-containing protein): enables, IDA PMID:11563980
- GN (sec7 domain-containing protein): enables, IDA PMID:10514379; IEA; IBA
- SPK1 (guanyl-nucleotide exchange factors;GTPase binding;GTP binding protein): enables, IDA PMID:17267444; IEA; IBA

Genes annotated directly: enables, IEA; IBA (23):
- ROPGEF14 (RHO guanyl-nucleotide exchange factor 14)
- AT3G02270 (Trimeric LpxA-like enzyme)
- ROPGEF4 (RHO guanyl-nucleotide exchange factor 4)
- ROPGEF10 (ROP uanine nucleotide exchange factor 10)
- ROPGEF7 (RHO guanyl-nucleotide exchange factor 7)
- AT4G38200 (SEC7-like guanine nucleotide exchange family protein)
- ROPGEF12 (RHO guanyl-nucleotide exchange factor 12)
- ROPGEF11 (rop guanine nucleotide exchange factor-like protein)
- ROPGEF3 (RHO guanyl-nucleotide exchange factor 3)
- GNL2 (GNOM-like 2)
- GNL1 (GNOM-like 1)
- ROPGEF9 (RHO guanyl-nucleotide exchange factor 9)
- AT2G34970 (Trimeric LpxA-like enzyme)
- AT3G60860 (SEC7-like guanine nucleotide exchange family protein)
- ROPGEF6 (ROP (rho of plants) guanine nucleotide exchange factor 6)
- EDA10 (SEC7-like guanine nucleotide exchange family protein)
- ROPGEF13 (RHO guanyl-nucleotide exchange factor 13)
- AT1G73930 (polarity axis stabilization protein)
- AT4G35380 (SEC7-like guanine nucleotide exchange family protein)
- VPS9B (vacuolar protein sorting-associated 9A-like protein)
- ATMIN7 (HOPM interactor 7)
- ROPGEF5 (ROP guanine nucleotide exchange factor 5)
- AT4G18300 (Trimeric LpxA-like enzyme)

Genes annotated directly: contributes to, IBA (13):
- AT1G16020 (vacuolar fusion protein (DUF1712))
- AT1G50120 (immunoglobulin)
- AT1G51160 (SNARE-like superfamily protein)
- AT1G53880 (translation initiation factor eIF-2B subunit alpha)
- AT1G72340 (NagB/RpiA/CoA transferase-like superfamily protein)
- AT1G80910 (vacuolar fusion CCZ1-like protein (DUF1712))
- AT2G28390 (SAND family protein)
- AT3G07300 (NagB/RpiA/CoA transferase-like superfamily protein)
- AT3G61480 (Quinoprotein amine dehydrogenase, beta chain-like; RIC1-like guanyl-nucleotide exchange factor)
- AT5G02280 (SNARE-like superfamily protein)
- AT5G28350 (Quinoprotein amine dehydrogenase, beta chain-like; RIC1-like guanyl-nucleotide exchange factor)
- CLUB (CLUB)
- TRS120 (TRS120)

Genes annotated directly: enables, IBA (8):
AT2G18110, AT3G60540, AT5G12110, AT5G19510, AT5G60460, eEF-1Bb1, SCD1, SEC61 BETA

Genes annotated directly: enables, IEA (4):
AT5G50550, AT5G50650, PHF1, STL2P

Shown not to apply (1):
- ROPGEF1 : enables, IDA PMID:16415208

Identifier: GO:0005085
Synonyms: GDP-dissociation stimulator activity; GDS; GEF; guanyl-nucleotide release factor activity; guanyl-nucleotide releasing factor; Rho guanine nucleotide exchange factor
Parent terms: is a GTPase regulator activity
